Organism: Mus musculus
Source: miEAA, KEGG mature

microRNAs (23):
mmu-miR-150-5p, mmu-miR-181b-1-3p, mmu-miR-1960, mmu-miR-1971, mmu-miR-1981-5p, mmu-miR-3082-5p, mmu-miR-3087-3p, mmu-miR-3097-3p, mmu-miR-3105-5p, mmu-miR-3110-5p, mmu-miR-320-3p, mmu-miR-3470b, mmu-miR-3473c, mmu-miR-3473d, mmu-miR-370-3p, mmu-miR-5046, mmu-miR-509-5p, mmu-miR-5125, mmu-miR-5127, mmu-miR-665-3p, mmu-miR-674-5p, mmu-miR-717, mmu-miR-741-3p

microRNA set: Linoleic acid metabolism
